agranulocytosis
Homo sapiens, Alliance of Genome Resources disease annotations

A leukopenia that is characterized by a severe lack of of granulocytes with a drop in granulocyte concentration below 200 cells/mm³ of blood.

Identifier: DOID:12987
Synonyms: agranulocytoses; granulocytopenia; granulocytopenic disorder; granulopenia
Parent terms: is a leukopenia
Child terms with annotated genes: immunodeficiency 59 (1); neutropenia (57)
Evidence codes: IAGP association of genotype and phenotype; IDA direct assay

Associated genes (3):
- HLA-DQB1 (major histocompatibility complex, class II, DQ beta 1): implicated, IAGP PMID:20868635
- IL1B (interleukin 1 beta): implicated, IDA PMID:1331350
- NQO2 (N-ribosyldihydronicotinamide:quinone dehydrogenase 2): implicated, IAGP PMID:14617031

Further genes annotated to more specific terms (57):
- GSTP1 (glutathione S-transferase pi 1)
- TNF (tumor necrosis factor)
- STAT3 (signal transducer and activator of transcription 3)
- CSF2 (colony stimulating factor 2)
- CYP2C8 (cytochrome P450 family 2 subfamily C member 8)
- SOD2 (superoxide dismutase 2)
- CSF3R (colony stimulating factor 3 receptor)
- CCL2 (C-C motif chemokine ligand 2)
- CYP3A5 (cytochrome P450 family 3 subfamily A member 5)
- ERCC1 (ERCC excision repair 1, endonuclease non-catalytic subunit)
- FCGR2A (Fc gamma receptor IIa)
- MBL2 (mannose binding lectin 2)
- MKI67 (marker of proliferation Ki-67)
- PTAFR (platelet activating factor receptor)
- DPYD (dihydropyrimidine dehydrogenase)
- JAGN1 (jagunal vesicle mediated transporter 1)
- DBF4B (DBF4B-CDC7 kinase regulatory subunit)
- GFI1 (growth factor independent 1 transcriptional repressor)
- WAS (WASP actin nucleation promoting factor)
- ERCC2 (ERCC excision repair 2, TFIIH core complex helicase subunit)
- GSTT1 (glutathione S-transferase theta 1)
- NUDT15 (nudix hydrolase 15)
- POLD1 (DNA polymerase delta 1, catalytic subunit)
- ABCB1 (ATP binding cassette subfamily B member 1)
- GATA1 (GATA binding protein 1)
- CXCR2 (C-X-C motif chemokine receptor 2)
- TERT (telomerase reverse transcriptase)
- HYOU1 (hypoxia up-regulated 1)
- WDR1 (WD repeat domain 1)
- AP3B1 (adaptor related protein complex 3 subunit beta 1)
- G6PC3 (glucose-6-phosphatase catalytic subunit 3)
- ITPA (inosine triphosphatase)
- FCGR3A (Fc gamma receptor IIIa)
- HAX1 (HCLS1 associated protein X-1)
- VPS45 (vacuolar protein sorting 45 homolog)
- SRP54 (signal recognition particle 54)
- MDM2 (MDM2 proto-oncogene)
- UGT1A1 (UDP glucuronosyltransferase family 1 member A1)
- CXCR4 (C-X-C motif chemokine receptor 4)
- USB1 (U6 snRNA biogenesis phosphodiesterase 1)
- ABCC2 (ATP binding cassette subfamily C member 2)
- CSF3 (colony stimulating factor 3)
- ACE (angiotensin I converting enzyme)
- SRP68 (signal recognition particle 68)
- TP53 (tumor protein p53)
- COPZ1 (coat protein complex I subunit zeta 1)
- ITGAM (integrin subunit alpha M)
- SLCO1B3 (solute carrier organic anion transporter family member 1B3)
- C5 (complement C5)
- ELANE (elastase, neutrophil expressed)
- CLPB (ClpB family mitochondrial disaggregase)
- C5AR1 (complement C5a receptor 1)
- ERCC6 (ERCC excision repair 6, chromatin remodeling factor)
- DBF4 (DBF4-CDC7 kinase regulatory subunit)
- STAT2 (signal transducer and activator of transcription 2)
- IL1A (interleukin 1 alpha)
- SEC61A1 (SEC61 translocon subunit alpha 1)
